Phenotype: epididymis inflammation
Species: Mus musculus
Database: Mouse Genome Informatics, Mammalian Phenotype annotations of single-gene genotypes
Description: local accumulation of fluid, plasma proteins, and leukocytes in the elongated structure connected to the posterior surface of the testis that transports, stores, and matures spermatozoa between testis and vas deferens
Identifier: MP:0003596
Synonyms: epididymal inflammation; epididymitis; inflamed epididymides; inflamed epididymis; inflammation of the epididymides
Parent terms: is a reproductive system inflammation; is a abnormal epididymis physiology

Genes whose perturbation gives this phenotype (6):
- Relb (Relb proto-oncogene, NFKB subunit): Relb<tm1Brv>/Relb<tm1Brv> PMID:7834753
- Lhcgr (luteinizing hormone/choriogonadotropin receptor): Lhcgr<tm1Hht>/Lhcgr<tm1Hht> PMID:15514086
- Upk1a (uroplakin 1A): Upk1a<em2Mgef>/Upk1a<em2Mgef> PMID:36042152
- Ido1 (indoleamine 2,3-dioxygenase 1): Ido1<tm1Alm>/Ido1<tm1Alm> PMID:21189261
- Gt(ROSA)26Sor (gene trap ROSA 26, Philippe Soriano): Gt(ROSA)26Sor<tm1.1(Loxl2)Acan>/Gt(ROSA)26Sor<tm1.1(Loxl2)Acan> PMID:25759215
- Sytl1 (synaptotagmin-like 1): Sytl1<tm1a(KOMP)Wtsi>/Sytl1<tm1a(KOMP)Wtsi> PMID:24652767
